GO term: negative regulation of axon extension
Species: Gallus gallus
Database: Gene Ontology annotations
Description: Any process that stops, prevents, or reduces the frequency, rate or extent of axon outgrowth.
Identifier: GO:0030517
Synonyms: down regulation of axon extension; down-regulation of axon extension; downregulation of axon extension
Parent terms: is a negative regulation of cell growth; is a regulation of axon extension; is a negative regulation of developmental growth; is a negative regulation of axonogenesis
Regulates: negatively regulates axon extension
Aspect: biological process
Evidence codes: IEA electronic annotation; ISS sequence or structural similarity

Genes annotated directly (4):
- SEMA3G (semaphorin 3G): involved in, IEA
- PTPRS (protein tyrosine phosphatase, receptor type S): involved in, IEA; ISS
- MAP2 (microtubule associated protein 2): involved in, IEA
- DIP2B (disco interacting protein 2 homolog B): involved in, IEA
